Organism: Mus musculus
Source: Mouse Genome Informatics, Mammalian Phenotype annotations of single-gene genotypes

Genes whose perturbation gives this phenotype (191):
- Lrfn2: Lrfn2<Tg(CD2-Myb/en)5Kmw>/Lrfn2<Tg(CD2-Myb/en)5Kmw> PMID:7926766
- Rpl22 (ribosomal protein L22): Rpl22<Gt(GST000137)Lex>/Rpl22<Gt(GST000137)Lex> PMID:17555992
- Zap70: Zap70<m1Saka>/Zap70<m1Saka> PMID:14647385; Zap70<m6Hefl>/Zap70<m6Hefl> PMID:17767948; Zap70<tm2.1Weis>/Zap70<tm2.1Weis> PMID:19841086; 5 more
- 1700016L21Rik (RIKEN cDNA 1700016L21 gene): 1700016L21Rik<Tg(Itgax-HBEGF/EGFP)57Lan>/0 PMID:12196292
- Npy1r: Npy1r<tm1.1Wpg>/Npy1r<tm1.1Wpg> PMID:16330815
- Gmds (GDP-mannose 4, 6-dehydratase): Gmds<tm1a(KOMP)Wtsi>/Gmds<tm1a(KOMP)Wtsi>
- Nub1: Nub1<tm1b(EUCOMM)Hmgu>/Nub1<tm1b(EUCOMM)Hmgu>
- Irf8: Irf8<m2Btlr>/Irf8<m2Btlr>
- Ppm1d: Ppm1d<tm1Lad>/Ppm1d<tm1Lad> PMID:11809801
- Il2rb: Il2rb<tm1Mak>/Il2rb<tm1Mak> PMID:12196288; Il2rb<M3Btlr>/Il2rb<M3Btlr>
- Rasa3: Rasa3<scat>/Rasa3<scat> PMID:22773809
- Cimap2: Cimap2<tm1a(KOMP)Wtsi>/Cimap2<+> PMID:25883318
- Esr1: Esr1<tm1Ksk>/Esr1<tm1Ksk> PMID:11380688
- Themis: Themis<tm1Gasc>/Themis<tm1Gasc> PMID:19597499; Themis<tm1Lov>/Themis<tm1Lov> PMID:19597498; Themis<5AT161>/Themis<5AT161> PMID:19597497; 8 more
- Pax1: Pax1<un-i>/Pax1<un-i> PMID:16093716; Pax1<un-i>/Pax1<+> PMID:16093716
- Nlrp1a: Nlrp1a<m1Btlr>/Nlrp1a<m1Btlr>
- Pik3cg: Pik3cg<tm1Dwu>/Pik3cg<tm1Dwu> PMID:18250413
- Vav1: Vav1<tm2Bbd>/Vav1<tm2Bbd> PMID:9601639; Vav1<m1Btlr>/Vav1<m1Btlr>; Vav1<M5Btlr>/Vav1<M5Btlr>
- Lair1: Lair1<tm1.1Jco>/Lair1<tm1.1Jco> PMID:22156345
- Mdm4: Mdm4<m1Btlr>/Mdm4<m1Btlr>; Mdm4<m2Btlr>/Mdm4<m2Btlr>
- Urah: Urah<plt2>/Urah<plt2> PMID:30383838
- Msi2: Msi2<Gt(E035H03)Wrst>/Msi2<Gt(E035H03)Wrst> PMID:21613258
- Dph6 (diphthamine biosynthesis 6): Dph6<tm1a(KOMP)Wtsi>/Dph6<tm1a(KOMP)Wtsi>
- Ccdc88b: Ccdc88b<m1Pgrs>/Ccdc88b<m1Pgrs> PMID:25403443
- Ets1 (Ets proto-oncogene 1, transcription factor): Ets1<tm1Jml>/Ets1<tm1Jml> PMID:16818745
- Rhoh: Rhoh<tm1Brak>/Rhoh<tm1Brak> PMID:17119112
- Grk6: Grk6<tm1.1Mca>/Grk6<tm1.1Mca> PMID:23443560
- Stat1: Stat1<m4Btlr>/Stat1<m4Btlr>
- Arhgef6: Arhgef6<tm1Kdf>/Arhgef6<tm1Kdf> PMID:18378701
- Kdelr1 (KDEL (Lys-Asp-Glu-Leu) endoplasmic reticulum protein retention receptor 1): Kdelr1<m1Btlr>/Kdelr1<m1Btlr> PMID:26438836
- Id2: Id2<tm1Ago>/Id2<tm1Ago> PMID:17086188
- H2-Ab1: H2-Ab1<bm12>/H2-Ab1<bm12> PMID:8388689
- Il2rg: Il2rg<tm1Wjl>/Y PMID:7697543
- Nr3c1: Nr3c1<tm1Dage>/Nr3c1<tm1Dage> PMID:19017639
- Arhgap45 (Rho GTPase activating protein 45): Arhgap45<em1Ciphe>/Arhgap45<em1Ciphe> PMID:33719206
- Tcra: Tcra<tm1Mom>/Tcra<tm1Mom> PMID:1359428
- Cd44: Cd44<M1Btlr>/Cd44<M1Btlr>
- Rac2: Rac2<M4Btlr>/Rac2<M4Btlr>; Rac2<M4Btlr>/Rac2<+>; Rac2<em1Shl>/Rac2<+> PMID:30723080
- Rasgrp1: Rasgrp1<tm1Jstn>/Rasgrp1<tm1Jstn> PMID:24336796; Rasgrp1<m2Btlr>/Rasgrp1<m2Btlr>; Rasgrp1<m3Btlr>/Rasgrp1<m3Btlr>
- Il7r: Il7r<tm1Abra>/Il7r<tm1Abra> PMID:17325202
- Txnip (thioredoxin interacting protein): Txnip<tm1Yu>/Txnip<tm1Yu> PMID:15723808
- Serf1 (small EDRK-rich factor 1): Serf1<tm1a(EUCOMM)Hmgu>/Serf1<tm1a(EUCOMM)Hmgu>
- Mgl2: Mgl2<tm1.1(HBEGF/EGFP)Aiwsk>/Mgl2<+> PMID:24076051
- Psmb11 (proteasome (prosome, macropain) subunit, beta type, 11): Psmb11<tm1Smta>/Psmb11<tm1Smta> PMID:17540904; Psmb11<tm1(Psmb8)Khog>/Psmb11<tm1(Psmb8)Khog> PMID:23569244; Psmb11<tm1(Psmb8)Khog>/Psmb11<+> PMID:23569244; 1 more
- Abcg8: Abcg8<tm1b(KOMP)Wtsi>/Abcg8<tm1b(KOMP)Wtsi>
- Klhl6: Klhl6<m2Btlr>/Klhl6<m2Btlr>
- Zeb1: Zeb1<tm1Yhi>/Zeb1<tm1Yhi> PMID:9126927
- Itk: Itk<tm1Lex>/Itk<tm1Lex>; Itk<tm1Litt>/Itk<tm1Litt> PMID:16880398
- Gimap5: Gimap5<tm1Wlr>/Gimap5<tm1Wlr> PMID:18796632; Gimap5<m1Btlr>/Gimap5<m1Btlr> PMID:20190135
- Cd8b1: Cd8b1<tm1Wpfl>/Cd8b1<tm1Wpfl> PMID:8064243; Cd8b1<tm1Litt>/Cd8b1<tm1Litt> PMID:7889415; Cd8b1<m2Btlr>/Cd8b1<m2Btlr>
- Lrrc8a: Lrrc8a<tm1.1Geha>/Lrrc8a<tm1.1Geha> PMID:24752297
- Cd3d: Cd3d<tm1Kap>/Cd3d<tm1Kap> PMID:9135151
- Diaph1: Diaph1<tm1.1Sna>/Diaph1<tm1.1Sna> PMID:17682067
- Ncr1 (natural cytotoxicity triggering receptor 1): Ncr1<noe>/Ncr1<noe> PMID:22267813
- Gpatch4: Gpatch4<em1(IMPC)Ccpcz>/Gpatch4<em1(IMPC)Ccpcz>
- Rel: Rel<M1Btlr>/Rel<M1Btlr>
- Pdcd1: Pdcd1<tm1Llc>/Pdcd1<tm1Llc> PMID:17182110
- Elk4: Elk4<tm1Rtr>/Elk4<tm1Rtr> PMID:14770179; Elk4<tm1a(EUCOMM)Wtsi>/Elk4<tm1a(EUCOMM)Wtsi>
- Hivep2: Hivep2<tm1Sis>/Hivep2<+> PMID:11668343
- Nfkbia: Nfkbia<tm1.1Pjc>/Nfkbia<tm1.1Pjc> PMID:20696914
- Psmb10: Psmb10<tm1Mgro>/Psmb10<tm1Mgro> PMID:16709825; Psmb10<Tub6>/Psmb10<+> PMID:29654304
- Acp2: Acp2<tm1a(EUCOMM)Wtsi>/Acp2<tm1a(EUCOMM)Wtsi>
- Pdcd1lg2: Pdcd1lg2<tm1.1Lex>/Pdcd1lg2<tm1.1Lex> PMID:17182110
- Spi1 (Spi-1 proto-oncogene): Spi1<tm1Ram>/Spi1<tm1Ram> PMID:8896458
- Cyld (CYLD lysine 63 deubiquitinase): Cyld<tm1Scs>/Cyld<tm1Scs> PMID:16501569
- Ltbr: Ltbr<m4Btlr>/Ltbr<m4Btlr>
- Sit1: Sit1<tm1Lsmn>/Sit1<tm1Lsmn> PMID:16107703
- Cdk6 (cyclin dependent kinase 6): Cdk6<tm1Phin>/Cdk6<tm1Phin> PMID:19155308
- Ticam1 (TIR domain containing adaptor molecule 1): Ticam1<tm1Aki>/Ticam1<tm1Aki> PMID:18178804; Ticam1<Lps2>/Ticam1<Lps2> PMID:26015500
- Klrc1: Klrc1<tm1Mmka>/Klrc1<tm1Mmka> PMID:25251060
- Stat2: Stat2<m1Btlr>/Stat2<m1Btlr>
- Rag1 (recombination activating 1): Rag1<tm1Mom>/Rag1<tm1Mom> PMID:14557749; Rag1<tm1Jsek>/Rag1<tm1Jsek> PMID:19126872; Rag1<m1Btlr>/Rag1<m1Btlr>
- Brd2: Brd2<em1(IMPC)Wtsi>/Brd2<+>
- Hax1: Hax1<tm1.1Gach>/Hax1<tm1.1Gach> PMID:20865787
- Dicer1 (dicer 1, ribonuclease type III): Dicer1<m1Btlr>/Dicer1<m1Btlr>
- P2rx5: P2rx5<tm1Lex>/P2rx5<tm1Lex>
- Xrcc5 (X-ray repair complementing 5): Xrcc5<m1Btlr>/Xrcc5<m1Btlr>
- Lyg1: Lyg1<tm1(KOMP)Vlcg>/Lyg1<tm1(KOMP)Vlcg> PMID:28507796
- Zc3h12c: Zc3h12c<tm2d(EUCOMM)Hmgu>/Zc3h12c<tm2d(EUCOMM)Hmgu> PMID:31126966
- Dll1: Dll1<tm1Gos>/Dll1<+> PMID:19562077
- Apbb1ip: Apbb1ip<em1(IMPC)Ccpcz>/Apbb1ip<em1(IMPC)Ccpcz>
- Cog6: Cog6<tm1a(EUCOMM)Wtsi>/Cog6<tm1a(EUCOMM)Wtsi>
- Gpr18 (G protein-coupled receptor 18): Gpr18<tm1.1Cys>/Gpr18<tm1.1Cys> PMID:25348153
- Paxx: Paxx<em1Spj>/Paxx<em1Spj> PMID:27798842
- Sirt1: Sirt1<tm1Mcby>/Sirt1<tm1Mcby> PMID:12482959
- Bcl2: Bcl2<tm1Dlo>/Bcl2<tm1Dlo> PMID:8170972
- Usp12: Usp12<tm1a(EUCOMM)Hmgu>/Usp12<tm1a(EUCOMM)Hmgu>
- Ndst3: Ndst3<tm1.1Grob>/Ndst3<tm1.1Grob> PMID:18385133
- Pla2g10: Pla2g10<Gt712Lex>/Pla2g10<Gt712Lex> PMID:17403936
- Psmb9: Psmb9<tm1Stl>/Psmb9<tm1Stl> PMID:7600282
- Pnp: Pnp<f>/Pnp<f> PMID:9122228; Pnp<g>/Pnp<g> PMID:9122228; Pnp<tm1Cmr>/Pnp<tm1Cmr> PMID:10859343
- Tmprss6: Tmprss6<tm1b(EUCOMM)Wtsi>/Tmprss6<tm1b(EUCOMM)Wtsi>
- Zfp335: Zfp335<blt>/Zfp335<blt> PMID:25343476
- Prkcq: Prkcq<tm1Litt>/Prkcq<tm1Litt> PMID:22155788
- Aldh2: Aldh2<tm1a(EUCOMM)Wtsi>/Aldh2<tm1a(EUCOMM)Wtsi>
- Cd8a: Cd8a<tm1.1(cre)Koni>/Cd8a<tm1.1(cre)Koni>
- Lcp2: Lcp2<tm1.1Wz>/Lcp2<tm1.1Wz> PMID:19401562
- Prkdc: Prkdc<scid>/Prkdc<scid> PMID:15879151; Prkdc<scid>/Prkdc<scid> PMID:8806787; Prkdc<tm1.1Bpcc>/Prkdc<tm1.1Bpcc> PMID:21482716; 8 more
- Fas: Fas<lpr>/Fas<lpr> PMID:18492657; Fas<m1Btlr>/Fas<m1Btlr>
- Coro1a: Coro1a<tm1Achn>/Coro1a<tm1Achn> PMID:16902139; Coro1a<tm1Jpie>/Coro1a<tm1Jpie> PMID:18345003; Coro1a<ptcd>/Coro1a<ptcd> PMID:18836449; 2 more
- Lmbr1l: Lmbr1l<m1Btlr>/Lmbr1l<m1Btlr> PMID:31073040
- Cd247: Cd247<tm1Mhu>/Cd247<tm1Mhu> PMID:8223495; Cd247<tm1Tks>/Cd247<tm1Tks> PMID:8223445; Cd247<tm1Mal>/Cd247<tm1Mal> PMID:8223444; 1 more
- Ifngr1: Ifngr1<tm1Agt>/Ifngr1<tm1Agt> PMID:18552211
- Zbtb1: Zbtb1<m1Btlr>/Zbtb1<m1Btlr> PMID:22201126
- Slfn2: Slfn2<m1Btlr>/Slfn2<m1Btlr> PMID:20190759
- Runx1: Runx1<tm2.1Gss>/Runx1<tm2.1Gss> PMID:23823022
- Itgb2 (integrin beta 2): Itgb2<m3Btlr>/Itgb2<m3Btlr>
- Cd70: Cd70<tm1.1Jda>/Cd70<tm1.1Jda> PMID:23269247
- Fam234b: Fam234b<tm1a(EUCOMM)Wtsi>/Fam234b<tm1a(EUCOMM)Wtsi>
- Grap2: Grap2<tm1Amch>/Grap2<tm1Amch> PMID:11239162
- Dock2: Dock2<m2Btlr>/Dock2<m2Btlr>; Dock2<m3Btlr>/Dock2<m3Btlr>
- Lck: Lck<tm1Mak>/Lck<tm1Mak> PMID:8934570; Lck<m1Btlr>/Lck<m1Btlr>; Lck<m2Btlr>/Lck<m2Btlr>
- Irf1: Irf1<tm1Mak>/Irf1<tm1Mak> PMID:8402903; Irf1<tm1Cwe>/Irf1<tm1Cwe> PMID:7957048; Irf1<M1Btlr>/Irf1<M1Btlr>; 3 more
- Ikbkb: Ikbkb<em1Macc>/Ikbkb<em1Macc> PMID:30337470; Ikbkb<em1Macc>/Ikbkb<+> PMID:30337470
- Pbx1 (pre B cell leukemia homeobox 1): Pbx1<tm1Mlc>/Pbx1<tm2.1Mlc> PMID:17244677
- H2-K1: H2-K1<b-tm1Bpe>/H2-K1<b-tm1Bpe> PMID:10229092
- Tcf7: Tcf7<tm1Cle>/Tcf7<tm1Cle> PMID:22875805
- Ppp3cb: Ppp3cb<m5Btlr>/Ppp3cb<m5Btlr>; Ppp3cb<M6Btlr>/Ppp3cb<M6Btlr>; Ppp3cb<em1(IMPC)Ccpcz>/Ppp3cb<em1(IMPC)Ccpcz>
- Dgkz: Dgkz<tm1Gak>/Dgkz<tm1Gak> PMID:12883552
- Gimap1: Gimap1<m1Btlr>/Gimap1<m1Btlr>
- Atm (ataxia telangiectasia mutated): Atm<tm1Awb>/Atm<tm1Awb> PMID:15122331; Atm<m1Btlr>/Atm<m1Btlr>
- Fcrl2: Fcrl2<tm1Lex>/Fcrl2<tm1Lex>
- Duoxa2: Duoxa2<tm1b(KOMP)Wtsi>/Duoxa2<tm1b(KOMP)Wtsi>
- St8sia1: St8sia1<tm1Kfk>/St8sia1<tm1Kfk> PMID:11682464
- Tespa1: Tespa1<tm1Smoc>/Tespa1<tm1Smoc> PMID:22561606
- Ptprc: Ptprc<tm1Holm>/Ptprc<tm1Holm> PMID:8666928; Ptprc<tm1Tyb>/Ptprc<tm1Tyb> PMID:10508267; Ptprc<loc>/Ptprc<loc>; 4 more
- Fbxo7 (F-box protein 7): Fbxo7<tm1a(EUCOMM)Wtsi>/Fbxo7<tm1a(EUCOMM)Wtsi> PMID:30840666
- Itgal: Itgal<tm1Hogg>/Itgal<tm1Hogg> PMID:10224287
- Prss50: Prss50<tm1a(EUCOMM)Hmgu>/Prss50<tm1a(EUCOMM)Hmgu>
- Cmtm4: Cmtm4<tm1d(EUCOMM)Wtsi>/Cmtm4<tm1d(EUCOMM)Wtsi> PMID:36271145
- Tcrb: Tcrb<tm1Mom>/Tcrb<tm1Mom> PMID:1359428; Tcrb<tm1(Tcrb)Chb>/Tcrb<tm1(Tcrb)Chb> PMID:19380806; Tcrb<tm1(Tcrb)Chb>/Tcrb<tm1Slek> PMID:19380806
- Gt(ROSA)26Sor: Gt(ROSA)26Sor<tm2(Mirn150)Rsky>/Gt(ROSA)26Sor<tm2(Mirn150)Rsky> PMID:17923094
- Mcl1: Mcl1<tm1Yen>/Mcl1<tm1Yen> PMID:19234191
- Cxcr2: Cxcr2<tm1a(EUCOMM)Wtsi>/Cxcr2<tm1a(EUCOMM)Wtsi>
- Cadm1: Cadm1<Gt(Ayu21-W34)Imeg>/Cadm1<Gt(Ayu21-W34)Imeg> PMID:22084409
- Ruvbl2 (RuvB-like AAA ATPase 2): Ruvbl2<M1Btlr>/Ruvbl2<+> PMID:22761313
- Cpm: Cpm<em1(IMPC)Ccpcz>/Cpm<em1(IMPC)Ccpcz>
- Cxcl10: Cxcl10<tm1Adl>/Cxcl10<tm1Adl> PMID:11907072
- Hcn2: Hcn2<m1Btlr>/Hcn2<m1Btlr>
- Tpp2: Tpp2<tm1.1Gnie>/Tpp2<tm1.1Gnie> PMID:18362329
- Tap2 (transporter 2, ATP-binding cassette, sub-family B (MDR/TAP)): Tap2<jas>/Tap2<jas> PMID:19721454; Tap2<m2Btlr>/Tap2<m2Btlr>; Tap2<m3Btlr>/Tap2<m3Btlr>
- Mmp19: Mmp19<tm1Rase>/Mmp19<tm1Rase> PMID:18523579
- Ccr1: Ccr1<tm1Cge>/Ccr1<tm1Cge> PMID:15593301
- Mavs: Mavs<tm1Aki>/Mavs<tm1Aki> PMID:18178804; Mavs<tm1Aki>/Mavs<tm1Aki> PMID:20140199
- Arhgef1: Arhgef1<tm1a(EUCOMM)Wtsi>/Arhgef1<tm1a(EUCOMM)Wtsi>
- Ighm: Ighm<tm1Cgn>/Ighm<tm1Cgn> PMID:11733579
- Cd3g: Cd3g<tm1.1Cage>/Cd3g<tm1.1Cage> PMID:19801521
- Ncaph2 (non-SMC condensin II complex, subunit H2): Ncaph2<nes>/Ncaph2<nes> PMID:17640884
- Tnfrsf9: Tnfrsf9<m1Btlr>/Tnfrsf9<m1Btlr>
- m3Hefl: m3Hefl/m3Hefl PMID:17767948
- Asah1: Asah1<tm1.2Geno>/Asah1<tm1.2Geno> PMID:29908121
- Stat5b: Stat5b<tm1Hwd>/Stat5b<tm1Hwd> PMID:9841920
- Bclaf1: Bclaf1<tm1Raz>/Bclaf1<tm1Raz> PMID:19008920
- Traf2: Traf2<tm1a(EUCOMM)Wtsi>/Traf2<+>
- Tmc6: Tmc6<tm1.1Les>/Tmc6<tm1.1Les> PMID:32917726
- Mirc14: Mirc14<tm1.2Flv>/Mirc14<tm1.2Flv> PMID:23623381
- Asb7: Asb7<em1(IMPC)Ccpcz>/Asb7<em1(IMPC)Ccpcz>
- Kras: Kras<tm4.1Bbd>/Kras<tm4.1Bbd> PMID:25359213
- Rorc: Rorc<tm1Amj>/Rorc<tm1Amj> PMID:10963675; Rorc<m1Btlr>/Rorc<m1Btlr>
- Il15: Il15<tm1Imx>/Il15<tm1Imx> PMID:10704459; Il15<tm1Imx>/Il15<tm1Imx> PMID:16880398
- Inpp5d: Inpp5d<m5Btlr>/Inpp5d<m5Btlr>
- Jak3: Jak3<tm1Flv>/Jak3<tm1Flv> PMID:8887051; Jak3<wil>/Jak3<wil>; Jak3<tm1Ljb>/Jak3<tm1Ljb> PMID:16020505; 2 more
- Nup210: Nup210<tm1b(EUCOMM)Hmgu>/Nup210<tm1b(EUCOMM)Hmgu> PMID:30323813
- Tap1: Tap1<tm1Arp>/Tap1<tm1Arp> PMID:10973281; Tap1<tm1Arp>/Tap1<tm1Arp> PMID:17562770; Tap1<rose>/Tap1<rose> PMID:19721454; 1 more
- Nckap1l: Nckap1l<m1Iri>/Nckap1l<m1Iri> PMID:19015308; Nckap1l<m1Btlr>/Nckap1l<m1Btlr>
- Tapbp: Tapbp<tm1Luc>/Tapbp<tm1Luc> PMID:10981964
- Sgpl1: Sgpl1<tm1(SGPL1)Lex>/Sgpl1<tm1(SGPL1)Lex> PMID:19119317
- Ccr6: Ccr6<tm1Lira>/Ccr6<tm1Lira> PMID:19305396
- Nlrc5: Nlrc5<tm1.1Ggaur>/Nlrc5<tm1.1Ggaur> PMID:22412192
- Stk4: Stk4<Gt(AJ0315)Wtsi>/Stk4<Gt(AJ0315)Wtsi> PMID:19073936; Stk4<tm1.2Wtao>/Stk4<tm1.2Wtao> PMID:19692642; Stk4<m1Btlr>/Stk4<m1Btlr>; 2 more
- Il15ra: Il15ra<tm1Ama>/Il15ra<tm1Ama> PMID:18796634; Il15ra<tm1Wjl>/Il15ra<tm1Wjl> PMID:18796634; Il15ra<tm1.1Nsl>/Il15ra<tm1.1Nsl> PMID:11777964
- Casp8 (caspase 8): Casp8<em1Hbz>/Casp8<em1Hbz> PMID:35064213
- Lig4: Lig4<tm2.1Fwa>/Lig4<tm2.1Fwa> PMID:20133615
- Rnf8: Rnf8<Gt(RRR260)Byg>/Rnf8<Gt(RRR260)Byg> PMID:20385750; Rnf8<Gt(AS0574)Wtsi>/Rnf8<Gt(AS0574)Wtsi> PMID:20385750
- Rwdd1: Rwdd1<tm1b(KOMP)Wtsi>/Rwdd1<tm1b(KOMP)Wtsi>
- Rassf2: Rassf2<tm1Dlim>/Rassf2<tm1Dlim> PMID:22227519
- Dock8: Dock8<tm1Ysfk>/Dock8<tm1Ysfk> PMID:22461490; Dock8<M2Btlr>/Dock8<M2Btlr>; Dock8<m4Btlr>/Dock8<m4Btlr>
- Cd274: Cd274<tm1.1Lex>/Cd274<tm1.1Lex> PMID:17182110
- Ncf2: Ncf2<tm1b(EUCOMM)Wtsi>/Ncf2<tm1b(EUCOMM)Wtsi> PMID:28471497
- Tmc8: Tmc8<tm1.1Les>/Tmc8<tm1.1Les> PMID:32917726
- B2m: B2m<tm1Jae>/B2m<tm1Jae> PMID:1346234; B2m<tm1Jae>/B2m<tm1Jae> PMID:19721454; B2m<tm1Unc>/B2m<tm1Unc> PMID:17562770; 1 more
- Prkch: Prkch<tm1.2Gasc>/Prkch<tm1.2Gasc> PMID:22155788
- Gper1: Gper1<tm1Dgen>/Gper1<tm1Dgen> PMID:19095739
- Rag2: Rag2<tm1Fwa>/Rag2<tm1Fwa> PMID:1547487
- Nek8: Nek8<m1Btlr>/Nek8<m1Btlr>
- Adam28: Adam28<tm1.2Dica>/Adam28<tm1.2Dica> PMID:30647853
- Snrnp40: Snrnp40<em1Btlr>/Snrnp40<swp> PMID:31427773
- Dclre1c: Dclre1c<tm1Jsek>/Dclre1c<tm1Jsek> PMID:19349461; Dclre1c<tm1Fwa>/Dclre1c<tm1Fwa> PMID:19349461; Dclre1c<tm2.2Jpdv>/Dclre1c<tm2.2Jpdv> PMID:19692705; 1 more
- Lbr (lamin B receptor): Lbr<lym3>/Lbr<lym3> PMID:22105998
- Spns2 (SPNS lysolipid transporter 2, sphingosine-1-phosphate): Spns2<tm1.2Nmoc>/Spns2<tm1.2Nmoc> PMID:22406534; Spns2<tm1b(KOMP)Wtsi>/Spns2<tm1b(KOMP)Wtsi> PMID:22664872; Spns2<tm1a(KOMP)Wtsi>/Spns2<tm1a(KOMP)Wtsi> PMID:22664872
- Hcst: Hcst<tm1.1Cln>/Hcst<tm1.1Cln> PMID:12426564

Further genes annotated to more specific terms (18):
Agk, Bach2, Bahd1, Bcl3, Card11, Cd3e, Clpp, Dcaf15, Elmo1, Hbs1l, Itpkb, Lat, Nfkb2, Samd3, Serpina3g, Siglecg, Tmem127, Traf3ip3

Phenotype: decreased CD8-positive, alpha-beta T cell number
reduction in the number of the regulatory subset of T lymphocytes that are involved in MHC class I restricted interactions
Identifier: MP:0008079
Synonyms: decreased CD8+ T cell number; decreased CD8-positive T cell number; reduced CD8+ T cell number; reduced CD8-positive T cell number
Parent terms: is a abnormal CD8-positive, alpha-beta T cell number; is a decreased alpha-beta T cell number
Child terms with annotated genes: absent CD8-positive, alpha-beta T cells (10); decreased CD8-positive, alpha-beta memory T cell number (32); decreased KLRG1+ CD8-positive alpha-beta T cell number (1)
